Disease: alcoholic liver cirrhosis
Species: Mus musculus
Database: Alliance of Genome Resources disease annotations
Description: FIBROSIS of the hepatic parenchyma due to chronic excess ALCOHOL DRINKING.
Identifier: DOID:14018
Synonyms: Alcoholic Cirrhosis; alcoholic cirrhosis of liver; alcoholic hepatic cirrhosis; Laennec's cirrhosis; Laennec's cirrhosis, alcoholic; portal cirrhosis
Parent terms: is a alcohol-associated liver disease; is a liver cirrhosis
Evidence codes: IEA electronic annotation

Associated genes (29):
- C3 (complement component 3): marker via orthology, IEA based on C3 (Hsa)
- Ddr2 (discoidin domain receptor family, member 2): implicated via orthology, IEA based on Ddr2 (Rno) | marker via orthology, IEA based on Ddr2 (Rno)
- Fabp2 (fatty acid binding protein 2, intestinal): implicated via orthology, IEA based on FABP2 (Hsa)
- Il6 (interleukin 6): marker via orthology, IEA based on IL6 (Hsa), Il6 (Rno)
- Tlr9 (toll-like receptor 9): marker via orthology, IEA based on TLR9 (Hsa)
- Vwf (Von Willebrand factor): marker via orthology, IEA based on VWF (Hsa)
- Mthfr (methylenetetrahydrofolate reductase): implicated via orthology, IEA based on MTHFR (Hsa)
- Tgfb1 (transforming growth factor, beta 1): marker via orthology, IEA based on Tgfb1 (Rno)
- Crp (C-reactive protein, pentraxin-related): marker via orthology, IEA based on CRP (Hsa)
- Plau (plasminogen activator, urokinase): implicated via orthology, IEA based on Plau (Rno)
- Aldh2 (aldehyde dehydrogenase 2, mitochondrial): implicated via orthology, IEA based on ALDH2 (Hsa)
- Ddr1 (discoidin domain receptor family, member 1): marker via orthology, IEA based on DDR1 (Hsa)
- Sod2 (superoxide dismutase 2, mitochondrial): implicated via orthology, IEA based on SOD2 (Hsa)
- Gabrg2 (gamma-aminobutyric acid type A receptor, subunit gamma 2): implicated via orthology, IEA based on GABRG2 (Hsa)
- Tlr4 (toll-like receptor 4): marker via orthology, IEA based on TLR4 (Hsa)
- Smad3 (SMAD family member 3): marker via orthology, IEA based on Smad3 (Rno)
- Mmp13 (matrix metallopeptidase 13): marker via orthology, IEA based on Mmp13 (Rno)
- Mir122 (microRNA 122): marker via orthology, IEA based on MIR122 (Hsa)
- Il18bp (interleukin 18 binding protein): marker via orthology, IEA based on IL18BP (Hsa)
- Serpinf1 (serine (or cysteine) peptidase inhibitor, clade F, member 1): marker via orthology, IEA based on SERPINF1 (Hsa)
- Lep (leptin): implicated via orthology, IEA based on LEP (Hsa), Lep (Rno)
- Jak2 (Janus kinase 2): marker via orthology, IEA based on JAK2 (Hsa)
- Tlr2 (toll-like receptor 2): marker via orthology, IEA based on TLR2 (Hsa)
- Tg (thyroglobulin): implicated via orthology, IEA based on TG (Hsa)
- Actg2 (actin, gamma 2, smooth muscle, enteric): marker via orthology, IEA based on Actg2 (Rno)
- Cyp2e1 (cytochrome P450, family 2, subfamily e, polypeptide 1): implicated via orthology, IEA based on CYP2E1 (Hsa)
- Serpine1 (serine (or cysteine) peptidase inhibitor, clade E, member 1): implicated via orthology, IEA based on SERPINE1 (Hsa)
- Nr1d1 (nuclear receptor subfamily 1, group D, member 1): marker via orthology, IEA based on NR1D1 (Hsa)
- Cnp (2',3'-cyclic nucleotide 3' phosphodiesterase): marker via orthology, IEA based on CNP (Hsa)
